Organism: Homo sapiens
Source: miEAA, NPInter mature

microRNAs (48):
- hsa-miR-105-3p
- hsa-miR-1236-3p
- hsa-miR-1303
- hsa-miR-130a-3p
- hsa-miR-130b-3p
- hsa-miR-146b-3p
- hsa-miR-148a-3p
- hsa-miR-148b-3p
- hsa-miR-152-3p
- hsa-miR-188-3p
- hsa-miR-202-3p
- hsa-miR-2053
- hsa-miR-2054
- hsa-miR-216a-3p
- hsa-miR-224-3p
- hsa-miR-301a-3p
- hsa-miR-301b-3p
- hsa-miR-3123
- hsa-miR-3130-3p
- hsa-miR-3163
- hsa-miR-3166
- hsa-miR-331-3p
- hsa-miR-365a-3p
- hsa-miR-410-3p
- hsa-miR-4280
- hsa-miR-4288
- hsa-miR-4295
- hsa-miR-4326
- hsa-miR-4458
- hsa-miR-449c-3p
- hsa-miR-4500
- hsa-miR-454-3p
- hsa-miR-494-3p
- hsa-miR-520g-3p
- hsa-miR-520h
- hsa-miR-532-3p
- hsa-miR-539-5p
- hsa-miR-541-3p
- hsa-miR-548n
- hsa-miR-552-3p
- hsa-miR-589-3p
- hsa-miR-632
- hsa-miR-654-3p
- hsa-miR-657
- hsa-miR-767-3p
- hsa-miR-877-3p
- hsa-miR-942-5p
- hsa-miR-98-5p

microRNA set: PIK3IP1
